Organism: Homo sapiens
Source: Harmonizome dataset DepMap CRISPR Gene Dependency
Set type: cell line
Association: gene-cell line associations by sensitivity of cell line to gene knockdown
Measurement: relative cell proliferation

Genes (1092):
SCAMP4, OR11A1, CEACAM3, CFAP46, CACNA2D3, SCNN1G, EPDR1, ARL4A, ABLIM1, SGK1, RYR3, NFAT5, CCDC34, GPR37, YWHAQ, FREM1, IL1A, HDAC4, TMEM35B, TMEM205, PMS2, SLC2A8, FADS1, OIT3, P4HA1,
SLC20A2, SHROOM4, HADH, PPP1R16A, LSM14B, PRTN3, PCDHGA11, IL1RN, PNPO, HERC4, CD99L2, PGLYRP2, PLAAT2, MAPRE3, RAPH1, TIGD7, DNAJC10, CLDN17, VGLL3, YWHAB, MAN2B1, ELF4, TP53TG5, PDE2A, GADD45A,
NOL3, LRRC17, ADGRV1, FBXL16, ZNF599, MPI, CNTLN, TDRD10, UBXN6, BHLHE40, CTF1, MEF2D, TMEM9, MASP1, TP53INP1, PHKA2, CEMIP, AMDHD2, LRRC43, CSRNP1, REPIN1, GRIN3B, ZNF445, TOP1MT, PATE4,
DMBT1, TBL1X, RPGR, SLC28A2, MLH1, DNAJB1, CFHR1, RAB3D, H1-3, TAS2R30, GASK1A, QDPR, PRKCH, STAT2, CSRNP3, ATXN1, TBC1D32, IL1B, TTC8, CATSPERG, C7orf33, HLA-G, TEDDM1, GOPC, PLIN5,
OR10AG1, ZNF696, AKR1B1, SLC6A14, POU4F1, CALM3, ZFAND3, FAM180A, GJB7, HSF2BP, PGRMC1, NIBAN3, PRRC2B, IGIP, NPVF, HOXB7, SHARPIN, ZNF395, ZC2HC1A, CACNA1H, DOP1B, STK35, ITGA6, LVRN, SI,
OR51F2, TFCP2L1, CRTC3, ZNF662, TAAR1, MTFR2, IFNL1, RNF141, CXCR4, SH3GLB2, SOX12, ARHGAP44, ZKSCAN8, TCN1, ZNF865, ZNF81, SCGB2A1, CRTC2, ARHGEF3, TMTC4, MS4A7, TSNAX, HOXB9, OSBPL10, RNF41,
RRAS, APOBEC3C, ARL13B, LCE3E, CCL5, LGALS2, TRDMT1, STH, SLC9A6, ALKBH2, LIMK1, NAPRT, PGR, GPSM1, CST5, SLC25A11, LOXL3, LBX2, GID8, ALG12, CSPG4, OASL, TTC7B, EIF4EBP1, PSMC3IP,
DNAJC12, HOXB6, IFT88, HAT1, SCGB1D1, CYP4F22, LGALS12, SOCS7, NIPAL1, PDF, UBXN10, UPK1B, DHRS13, ZXDC, REEP5, CNNM4, FNBP1L, EPGN, ATG4A, DNER, MPDU1, KIAA0408, TIFAB, NCK1, DNAJC15,
FAM135B, PTPRE, SLC25A18, RIPPLY1, NUDT22, PDCD1, TSNAXIP1, DLEC1, PDE4C, POU5F2, STIM2, HERPUD2, TMEM117, H1-0, ANKRD1, PGM2, TMEM106A, EEF1E1, CHD7, CGREF1, RAP1GAP2, PRPF40B, OR5M3, NEB, CAMKMT,
PDZD7, ECHDC2, ATG2B, ATXN7L3B, CPT2, GBP1, ZNF202, VNN1, PHLPP1, CDC14B, SLIT1, UBQLN1, MSI2, ABHD16B, ENPP3, UBXN1, CPNE6, SPTBN2, DNAJB11, HAGH, CTDSPL2, C16orf46, CYB5R5, ZMIZ2, ATF7IP2,
IRF5, EMC10, UBE2G1, NPFFR2, NFKBID, RAB4B, CCNO, ILKAP, DNAAF19, ANGPTL2, GSDMD, LMTK2, PBOV1, HLA-DMA, MTHFD1L, UBL7, GARRE1, SETD7, PHYKPL, ZNF223, ZNF512B, HES3, PUS7L, RASL11A, ANKFY1,
PSTPIP2, CELF1, SEC22C, RBMS1, ERN2, SERPINA1, OR51G2, H1-4, H3C7, MIMS2, ACOT2, CMTM3, FSCN1, CEL, TMEM169, CCM2, SAMD13, SCRN2, TSPOAP1, CAST, PHF20, PIGL, PCDH7, TEX38, CEP78,
MYEF2, C1orf115, GAS7, H2BC10, LRFN5, BCAR3, ANKRD13C, TRPM4, TNFRSF12A, BANF2, OR2A14, TAP1, TMEM184C, BRDT, MROH6, CAMKV, CEMP1, ABHD8, PLEC, IFI44, MAPK9, PRKD2, HM13, ATL3, TMEM135,
KRTCAP3, TMEM190, ZNF831, MARK3, RDH13, PSAT1, CRYGB, CHPT1, NRIP2, SLC29A4, CHST3, THUMPD3, CAMK2B, RAMP2, AIF1L, PRSS36, DIXDC1, ALG3, AVPR2, TMEM131, SLC25A43, GABRA6, ALG5, KRT6C, SH2D7,
CASD1, COLGALT1, CIMIP1, PCDHGA8, PTOV1, C11orf65, RNF26, DDHD2, ADCYAP1R1, TRIP10, DEDD2, SLC12A4, CKAP2, EXOC3L4, NINJ2, KRT77, BLTP3A, CLDND2, REG1A, TGIF2LX, TMEM276, DPM1, SPMIP8, SLC6A1, TMPRSS15,
TUBB1, CENPB, PCSK5, ATF6, DNAJC16, EEF1D, MARCKS, NONO, FZD10, OR5K4, AP3S2, RPS6KB2, RANBP10, TP73, TATDN3, VAT1, ABCC12, KIAA0825, SELENOW, FILIP1, TRPC3, RHPN1, EIF4G3, HBS1L, NTSR1,
PDE6D, IL20RA, ATF7IP, KIF27, IFI27L1, MRI1, POC5, CHRD, GFOD1, TMEM94, YIPF7, AGL, LPGAT1, PPM1K, RHEX, SLC22A4, GNAT1, FLNC, SPATA31A3, EFNA3, ZP1, OR9I1, FCRLB, EIF4ENIF1, FAM13C,
RNF151, CRK, RNLS, TFAP2A, FICD, SLC24A5, CACUL1, GNPDA2, KIF21A, OR5W2, DUSP7, LIPJ, NGFR, STON2, OR52B2, CACNA1I, RENBP, ERAP1, CPXM1, DPY19L4, KDELR1, TMEM220, ARHGEF4, SLC17A4, KDM2B,
H2BC18, NTM, CXXC4, DOLPP1, EZH1, KCNK12, GPLD1, ADAD2, ASRGL1, CAPS, MROH7, DDRGK1, ZNF706, RAPGEF2, PRR15L, NR2F6, GJD2, HSD17B14, PCSK2, H2BC17, TUBA4A, TMEM115, PHKA1, VPS8, RPUSD2,
RIPOR2, TIMP1, OR4F15, RHBDD1, MBOAT7, PLA2G2E, MACROH2A2, TRPC7, IFNL3, HIC1, TRIM10, DGCR6, CHI3L1, FAXDC2, PCDH20, ACTL7A, HASPIN, TMEM200B, LRRFIP1, NFE2L2, SLC12A2, ZNF436, TTC7A, SNX31, PCDHB6,
RCN3, SUPT3H, ZNF766, BRINP1, SPMIP2, OR10G7, EGLN1, FCGR2B, HSD17B7, TUBG2, ZBTB32, DCP1B, TREML1, RAB3GAP1, MAP4K2, ISOC2, PNPLA6, BBOF1, KLHL13, TNFSF11, VTN, RBMS2, PDLIM1, CLCA1, TRDN,
NTN3, GATA2, RAD23A, STK40, MMACHC, LCP2, RAB26, MAS1, PPFIBP2, SNTB2, PRG2, TGFB3, ZFP37, ILRUN, CCR9, RAB3A, BDNF, SEC14L3, VXN, UBE2E3, OR5D18, PCGF2, XKR8, LRRC58, AUH,
TLE6, KRTAP10-1, GADL1, TMEM127, MTHFSD, PANX3, KCTD8, TNFRSF10D, TNMD, IL4R, MS4A10, RNF34, H4C8, RASL11B, LGALS3BP, IGFBP1, RRAD, PRR12, SLC2A14, G6PC3, PHF19, DHRS12, CEBPG, JAKMIP3, SIX1,
CARNMT1, USP20, NOX4, TPPP2, FAM217A, MBOAT1, IFRD2, IVL, DPF1, CCDC71L, HAP1, DCAF16, ZDHHC12, PTPRJ, SLC6A17, THAP3, WNK3, RCOR2, CD33, TAC3, HCFC1R1, KLF13, LIX1, ZNF580, WNT9A,
AMELX, UTF1, INMT, RERG, MICU2, KREMEN2, SERPINB7, SERP1, S100A16, GSTM4, APOA5, CD300LD, C1QTNF9, CMTM8, VCPKMT, VWA3A, SHTN1, SNAP29, DUSP4, MPV17L2, GPX5, SLC16A8, MYL7, TRIR, RAX2,
GCAT, GLCCI1, C18orf63, RNF5, NEK7, TBC1D1, PHLDB3, DEPDC1B, KRT9, CCN4, MACO1, FZD2, SERINC3, TSACC, RBM23, TEX47, KDR, RAB5IF, ARHGEF1, MYL5, LRRN4CL, DNAH10, PARL, HRCT1, STUM,
IGFLR1, CDCA3, GABRA4, GFRA2, CNGA4, LBX1, ZNF16, LRRN3, GXYLT1, PROM2, TBX21, MAST1, ZNF749, NOTO, SLC7A4, DPYD, OR2M5, CEP128, BMP1, TK1, DPM2, MAFK, ZNF280C, MMP2, GORAB,
ZNF578, NEFH, PVR, POU3F1, C19orf44, LLGL1, DPM3, FDX1, SAPCD2, BAZ1B, SDF2, SDHAF1, IFT43, H2BC26, DNAJC27, OR5K3, DDX60, MAGEB2, NPHS2, GATD1, DGAT2L6, BRK1, P2RY6, KCNK16, MELK,
OR5AC2, TMEM150B, SLC35A4, SLC39A1, FKBP2, ATP10A, NRN1L, MANBA, SUSD5, ECI1, CLDN7, BOD1L2, MAPKAP1, RSRC1, GGH, CRAMP1, DUSP1, SPARC, NUDT2, UAP1L1, TMED5, GGNBP2, ZNF33A, HLA-DQA2, ZNF12,
CFAP184, CHID1, RAB38, CHD3, ZBTB33, PCDHB13, VRTN, ZBP1, TLR5, LBHD1, VWA5A, DLX4, CCDC124, FASTK, KRT83, GOLGA7B, LRSAM1, ASGR2, CALB2, GLYATL3, GSX2, REX1BD, TSLIG3C, MYADML2, TRIB1,
CST1, ERP29, DTD1, C20orf144, ZNF561, IL17RD, CHRM2, CSRP2, RAB5B, KIAA1549, SHISA2, NTF4, FLCN, CRTAP, SH2D5, PDX1, TMEM61, TMEM64, CNRIP1, RSAD1, PLXNB1, NOG, CERK, ANGPTL1, LACTB,
PRSS8, AK3, MAJIN, FAM76A, ZNF707, AGBL1, AAAS, MARK2, MTDH, CCDC43, LYPD2, DPRX, ORAI3, LRRC4B, JAM3, PAK2, OGFR, MND1, BBIP1, PDE1A, FIBP, CES5A, ZNF317, KNG1, OR2L2,
CD164, KCNK3, GAD1, CST7, USP48, DNAL4, PHKG1, PGAP3, ANKFN1, PAK6, LRRC10B, APBA1, OR13C2, SCGB3A1, SLC35D4, DUS4L, SH2D3A, SLC20A1, SLIRP, IFT27, KRTAP22-2, C19orf33, CFP, NDUFS3, PSPC1,
IP6K3, SELENOO, MREG, ZFHX3, RHOXF1, ERMARD, OR10V1, SLC5A4, XPNPEP3, SPZ1, LY6H, FAM131A, FAM91A1, SLMAP, BRI3BP, CHKA, SEC62, SLC25A44, EIF3L, CELF5, SOCS3, PALS2, C8orf33, SLC15A3, SKIC3,
OR14J1, JUND, MANEAL, NFU1, KIF2C, MATCAP1, DTNB, SLC33A1, ADH4, MOB3C, ZDHHC3, HILPDA, SLC43A1, PPFIA2, HEPHL1, NECAP2, TAC4, H2AC21, TBL2, NOS3, THEMIS2, ZNF322, C16orf95, MAPK8IP1, RSRC2,
MORF4L1, RHNO1, PXN, HLA-DMB, CAVIN1, KTN1, SHISA6, GUCY1A2, DNM1, RPRD1A, C17orf75, IL6R, ZFX, RNF223, MYH3, CMTM5, REM2, YY1AP1, ZNF597, TBC1D23, RFX5, CGNL1, GLYAT, FAM229A, MAPK15,
PPIF, C5orf46, GALNT5, DENND5B, GDPD2, ALG9, GREM2, OCA2, H1-2, HSPB9, KCTD11, H2AC8, TBX5, ARL6IP1, CYLD, POLR3D, MUC1, HNRNPA2B1, RBL1, CILP2, CHPF2, S100A5, COL21A1, NEUROD2, BORCS7,
PCDHA6, OR8K5, BOLA3, EID2, CHRNA4, JAML, GPD1, TNFSF13, BRMS1L, PPP5C, DSPP, KRTAP4-8, GBP6, TBC1D7, GIPC3, RNF122, DOLK, MAP3K20, OTOL1, SLC38A2, SNX8, PGLYRP1, OR1L4, ZNF75D, C2,
BSX, ANKRD54, PHYH, OR5A2, TOMM20L, DNAH1, NAA30, TOGARAM1, EMX1, ITIH6, GCSAML, PCDHGB2, HLA-B, TST, SMIM7, ABHD13, SMARCC2, TRAF2, TMIGD2, FOXL2NB, CRACD, ZNF280B, SSUH2, FGF12, CDH15,
FIGLA, ZNF677, ANKRD24, MCCC1, PXYLP1, ZBTB8A, CCDC71, METTL23, SLC6A16, OR11H4, ROR2, ZCWPW1, ANKRD40, GPR171, CES1, CAPN14, SAMD4B, GGT7, KRTAP9-6, LIN7C, FBXL6, SUCLG1, OR51L1, PIGN, CPNE4,
HOXB3, LENG9, WNT5B, CLPSL2, OR8B3, ING4, ITGAX, DCN, SH2B3, LHX4, NT5DC2, CISD3, REG3G, DCAF10, BCKDHB, CXCL10, TBXA2R, MAN2A2, OPRPN, FAM53A, IL17D, WDTC1, TRAF6, DIS3L, ZNF638,
ASF1B, TRIM67, KLHL27, PRKN, SEC16B, PVRIG, DPPA5, C14orf93, IDE, GAPT, SNRK, HSPB8, MOB3B, NUDT12, STON1, ACAD10, RHOT2, INTS10, AADACL4, TRADD, RAP2A, ZNF667, UBA7, TMEM164, IDO1,
ARPC5, LTB, KDM1B, EGFLAM, AGPAT5, COL11A2, POLE3, RBFOX1, TSN, CARD6, P2RY14, ARF1, USP44, AURKAIP1, RPS6KA3, GSTA3, OR1J2, SPAG5, ARRDC4, ARHGEF7, PPP4R4, ACKR5, PMCH, NFKBIE, B4GALT4,
TBX19, MTA2, SVBP, TOPAZ1, MTR, QSER1, ELOVL4, CABLES2, TMEM216, AKIRIN1, ZBTB4, SDC3, HINT2, CAMTA1, CHRNA1, IFT70B, H2AP

Gene set: SNU668
cell line derived from stomach (Cancer Cell Line Encyclopedia)
Link: https://depmap.org/portal/cell_line/ACH-000344
